Organism: Mus musculus
Source: ChIP-Atlas target genes
Method: ChIP-seq peaks within 1 kb of the transcription start site, averaged over public experiments; at most 1,000 genes are listed

Genes ranked by mean peak score (1000):
Atp1b4, Rtkn2, Dmrtc1b, Asb11, Vmn1r184, Mid1, Zfp961, Sned1, Dusp26, Fabp7, Dynlrb1, Rgs18, Pex19, Fyb2, Gjb1, Nt5c3, Cnot8, Tusc3, Ly6g5b, Ppp1r16b, Gm32856, Dennd1b, Spmip7, Tmem267, Rpl39,
Cyp2d22, Yaf2, Arih1, Trpv3, Tent5d, Chmp1b2, Gpr165, Ampd1, Dach2, Bgn, Akt2, Rps6ka6, Erdr1x, Lims1, Zfp35, Rilp, Slc7a13, Tgm4, Gtsf1l, Plp1, Nrf1, Dnaja1, Pak3, Cfap161, Sptbn1,
Trpm3, Slc25a40, Dbf4, Rsbn1l, Amt, Rp2, Rnf128, Rnf166, Hccs, Gm15246, Zcchc4, Vrk1, Faxdc2, Nek6, Pkd2l2, Pls3, Tmem239, Aldh7a1, Phax, Rpl4, C1qtnf12, Pfn4, Mllt10, Tktl1, Cfap69,
Tcerg1, Vmn1r196, 1700020A23Rik, Abcb7, Timm17b, Pqbp1, Ints6l, Rhox13, Ahi1, Mybl1, Slc35f4, Lsm11, Epc1, Eif1ax, Dlg1, Vcpkmt, Sh3glb1, Glrx3, Robo2, Mttp, Arglu1, Eras, Rpp38, Tekt3, Ect2,
Casd1, Magi1, Gpn1, Prps1, Mia2, Cep15, Ammecr1, Slc27a5, Slmap, Cplane1, Clcn5, Zfp236, Pdcl2, Jtb, Jade1, Dars2, Vbp1, Rlim, Sec62, Bend3, Rhox11, Poli, Irgm2, Hectd2, Xk,
Mcmbp, Rab28, Ezhip, Taf3, Rbck1, Otud6a, Taf9b, Nudcd2, Hmmr, Sf3b5, Atp6v1h, Fam199x, Vps13b, Pip4p2, Ncam2, Ints8, Ephx3, Mms22l, Hadhb, Hadha, Mcf2l, Asah1, Esco1, A930009A15Rik, Zdhhc17,
Csnk1g3, Rrm2, Or6d12, Atad2, Tulp4, Rps29, Armcx2, Noct, Cdkl5, Pdhb, Spin4, Acbd5, Rap2c, Snx16, Mrps30, Lztfl1, Tmpo, Rcbtb1, Cnr1, Lyrm2, Snx13, Atad2b, Jmjd1c, Terf1, Celf2,
Crebbp, Dnajc21, Plekha7, Ostf1, Nmrk1, Diaph2, Papolg, Tex30, Rbm39, Arhgef16, Sqle, Thoc2l, Zc3h7a, Dtnbp1, Gcm1, Uchl3, Herc2, Msmo1, Med14, Or4d1, Gk, Vrk2, Tapt1, Zmynd11, Slc10a5,
Prkdc, Mcm4, Slf1, 2210408I21Rik, Rimklb, Spast, Nup205, Gtpbp8, Pakap, Nop10, Serpina11, Stard6, Tmf1, Zdhhc23, Trp53inp1, Mtcp1, Cmc4, Brcc3, Ubxn4, Slc35d1, Hapstr1, Fbxl5, Atrx, Rabl3, Mki67,
Gtf2e1, 4930503L19Rik, Ctnna3, Pten, Nova1, Ipo5, Ccdc88a, Gspt2, Bcl2l13, Syce1, Manea, Orc4, Ppp1r3f, Rpe, Jade3, Aldh1a7, Ttc33, Tnpo1, Inpp5f, Fbxo30, Baz2b, Mex3c, Fam169a, Serpinb6a, Memo1,
Lhfp, Dipk1a, Map7, Ttc39b, Kansl1, Zfp157, Evi5, Gpr50, Nfkbiz, Tasl2, Phf6, Shroom4, Pcnp, Crbn, Txndc2, Pxk, Wwp1, Prkd3, Pdk3, Fem1c, Zbtb18, Atp11c, Plekha5, Eif2s2, Gsto1,
Ccdc15, Copb1, Zfp81, Mcm5, Mark1, Tbc1d5, Ythdf3, Eif3h, Wac, Yes1, Tnfaip3, Kif2a, Pex2, Immp1l, Elp4, Isoc1, Pgrmc1, Suv39h1, Fn1, Cul3, Dlgap1, Arl8b, Pcgf5, Zmat1, Cldn12,
Ndufb1, Cpsf2, Rbm46, Prph2, Hmgb2, Pwwp4a, Msh2, Mgst2, Akap9, Rpa3, Umad1, Thoc7, Dcbld2, Dpy30, Commd8, Zc2hc1b, Ppp2cb, Napepld, Tcea1, Txnl1, Sec61a2, Prepl, Camkmt, Shcbp1l, Erbin,
Acsl4, Nus1, Usp11, Cald1, Ercc5, Rundc3b, Abi1, Crem, Zfp12, Terb1, Mfn1, Terf2ip, Kars1, Yipf6, Gtpbp4, Scn4a, Zcwpw1, Ica1l, Shld2, Glud1, Rims2, Irak1, Nt5el, Fam8a1, Zfr,
Cep192, Prkn, Pacrg, Prpf40a, Psmg2, Cep76, Ppp4r2, Polr3f, Dzank1, Uqcrb, Ramacl, Zrsr2, Zfp711, Ehmt1, Recql, Golt1b, Tasor, Zfp459, Galnt1, Idi1, Saxo1, Atl2, Numa1, Cdc42ep2, Tanc2,
Txlng, Wdr43, Tmem243, Dhx32, Bptf, Ikzf5, Acadsb, Rictor, Arhgap36, Ebag9, Tmem38b, Clcn3, Ino80d, Gcc2, Arl6ip6, Zbtb41, Rap1gds1, Nfyb, Kif11, Armc1, Iws1, Kat6a, Cep120, Creb1, 1500009L16Rik,
Tab3, Get3, Btbd1, Zmynd19, Srsf7, Smad4, Samtor, Igbp1b, Sft2d3, Prelid3a, Vps13a, Fam135a, Kbtbd8, Yap1, Hdgfl3, Tm9sf5, Asxl2, Aurkaip1, Slc35a2, Fyco1, Psip1, Arhgef9, Rbbp6, Hnrnph2, Gla,
Tasp1, Snx9, Hsd17b1, Slc4a7, Msantd3, Trim44, Stk17b, Klhl15, Zbtb33, Hprt1, Phc3, Rprd1a, Rock1, Coq3, Dusp21, Senp5, Kdm4c, Cask, Stam, Ptpn12, Rev3l, Suclg2, Cep78, Aifm1, Dscc1,
Tex101, Zfp788, Itsn2, Thoc2, Nelfa, Nobox, Setdb2, Gm45935, Cab39l, Sypl1, Qtrt1, Mcph1, Usp7, Lima1, Fmr1nb, Smim14, Tmem62, Ripk1, Ascl3, Eif4h, Vps54, Rad23b, Fbxo5, Taf4b, Parp2,
Oaz3, Rfwd3, Casp2, Haus7, Ube3a, Rab21, Zp2, Spata17, Gpatch2, Echdc1, Zdhhc21, Pik3c3, Ipo11, Mat2b, Gca, Ermp1, Vmn1r90, Gmeb1, Macrod2, Nbdy, Mad2l1, Fbxl17, Exosc8, Alg5, Wdr70,
Adprh, Dusp16, Yme1l1, Mastl, Zfp518a, Rnf138, Rapgef1, Unc13b, Actr2, Stag1, Ube2k, Sec23b, Serp1, Eif2a, Ppp6r2, Stam2, Rrn3, Rgs22, Scaf11, Galc, Tmed8, Samd15, Tdrd3, Arf4, Zc3h12c,
Kdm2b, Slc12a2, Psma8, Greb1l, Tex16, Zfp24, Ccnyl1, Mtdh, Gna13, Zfp451, Alg10, Marchf7, Arhgap32, Usp16, Wtap, Otud6b, Trnt1, Rnf146, Prpf4, Slirp, Nrp, Alkbh1, Spire1, Ptgdr, Gm11837,
Ppia, Spcs3, Rps13, Dck, Ube2d3, L3mbtl2, Kctd18, Psmd14, Abca5, Pdzd11, Kif4, Kin, Atp5f1c, Ppp1r13b, Armcx1, Spata1, Gng5, Wdr33, Kif5b, Paip1, Steap1, Pnpla7, Mrpl41, Kctd6, Ahr,
Romo1, Nfs1, Srek1, Osbp, G2e3, Nudcd1, Eny2, Arfgef1, Eml5, Actr3, Prr11, Acin1, Plaa, Purb, Otud4, Piwil2, Sohlh2, Jarid2, Phip, Trim52, Morf4l2, Myt1, Prps1l3, Mipol1, Rnh1,
Rpl36a, Lcor, Hipk2, Dmxl1, Stau2, Cdc26, Ndufaf6, Carm1, Rest, Lmln, Exoc4, Nbeal1, Brd7, Rab39b, Oxr1, Dnaaf10, Pno1, Abi2, Usp34, Uba6, Naa16, Zfp189, Mrpl50, Ift74, Ska3,
Mrpl57, Rragb, Adnp2, Abhd17b, 1110059E24Rik, Fbln1, Kpna2, Gtf2a1, Ska2, Ppat, Paics, Abcb1b, Xiap, Kmt2e, Pdcd6, Pigg, Hspa4l, Usp6nl, Senp6, Mak16, Dlg3, Map4k3, Dclk3, Dut, Tbk1,
Slc25a5, Qki, Gpcpd1, Ugt8a, Ccdc171, Tank, Fnip2, Miga1, Vps35l, Ttr, Amfr, Uros, Bccip, Mios, Smap1, Mzt1, Bora, Ntng2, Dkc1, Zcrb1, Pphln1, Atxn2, Zc2hc1a, Syap1, Proser2,
Tusc1, Psmc6, Man1a2, Ppp2r1b, Pbrm1, Fam90a1b, Apoo, Syt4, Nup155, Ttf2, Smc6, Mettl22, Gen1, Litaf, Fbrsl1, Efr3a, Csnk2a2, Fa2h, Smc3, Plekhh1, Pcm1, Rnls, Psmd6, Wdr20rt, Rnf139,
Asf1a, Tia1, Senp7, Fundc2, Xpo4, Hells, Hspb7, Cisd2, Marchf5, Cpeb3, Caprin1, Mtpn, Spata13, Jak2, Kbtbd7, Cast, Kbtbd2, Lpin3, Etaa1, Sdf2l1, Fmc1, Cldn2, Faf1, Lrrcc1, Sox30,
Pde7a, Lnpk, Arfip1, Golph3, Lamp1, Suco, Med13, Dvl1, Prkaa1, Cfl2, Tpp2, Ep300, Hmgcr, Mapk1, Heca, Fndc3a, Dnaaf2, Cul1, Mob2, Cox10, Rb1, Tra2a, Fam20b, Ccnb3, Rif1,
Ube2a, Scaf8, Ticrr, Sumf1, Eprs1, Psd3, Ubp1, Trip11, Rbm26, Ppa2, Dnaja4, Sumo2, Ncoa1, Synj2bp, S2bpcox16, Dus4l, Cog5, Selenok, Chic1, Nsmaf, Phf20l1, Spdya, Syn2, Lyplal1, Asmt,
C1galt1, Rgs3, Ppid, Nipa1, Sdcbp, Gsto2, Trap1a, Rrm1, Fam237b, Scai, Eif3e, Gpatch11, Strn3, Ear10, Upf2, Ate1, Qtman, Asz1, Rpusd4, Sir2l1, Rasal2, Ecpas, Kdm6a, Ppp1r14bl, Raph1,
Cenpm, Crebzf, Lrp12, Vps33b, Bltp3b, Zfp280d, E2f5, Ppp3cb, 4933409G03Rik, Carnmt1, Rexo5, Rab2a, Eri2, Ndfip2, Fbxo11, Arhgap29, Ap4s1, Rnf2, Fbxl3, Krtap3-3, Atr, 1700065D16Rik, Psat1, Msantd2, Drosha,
6030458C11Rik, Ptbp2, Etv1, Adk, Ralgapa1, Slc30a4, Wdr37, Chmp2b, Ypel5, Dyrk1a, Slc20a1, Dnajc1, Phf14, Shoc2, Dtnb, Cdc23, Ydjc, Ccdc116, Pms1, Ormdl1, Kif15, 1110059G10Rik, Cstf2, Chsy1, Hdac2,
Pik3c2a, Apc, Mier1, Ghitm, Dennd2c, Arln, Edem1, Ncor1, Dnajc15, Scyl3, Tcf24, Adad1, 4930583I09Rik, Rbm27, Washc4, Prkar2b, Eif4enif1, Morf4l1, Pcmt1, Glg1, Nadk2, Hint3, Utp14b, Acsl3, H2bw2,
Atf1, Ptbp3, Fdft1, 4833420G17Rik, Usp14, Bbip1, Tbc1d8b, Sptlc2, Rnmt, Phf10, Mims1, Esd, Dstn, Rbpj, Ppp1r12a, 1810030O07Rik, Bcl10, Agbl3, Cdc25a, Pgap1, Slc25a3, Magi3, Wdfy1, Plce1, Or5b95,
Ikbkg, Etfdh, Cep20, 4930579G24Rik, R3hdm2, Rab5a, Fam76b, Cep57, Rab18, Nt5c2, Ext1, Rnf168, Ccnl1, Papss1, Klhdc2, Lin7c, Capza2, Dph6, Ubxn2b, Tmem39a, Lypla1, Msh3, Lrr1, Dhfr, Psors1c2,
Nsdhl, Cetn2, Tax1bp3, Emc6, Slc25a14, Traf3, Pigm, Osgin2, Lats1, Elac1, Snx2, Osbpl9, Nbn, Septin6, Skp2, Lmbrd2, 1700028K03Rik, Cbr4, Tsc22d1, Me1, Wapl, Hook1, Zc3h6, Ifne, Aven,
Nbea, Mast2, Fzd6, Ncapg, Myl12a, Pank3, Rdx, Phtf1, Ndufaf2, Smim13, Ssr3, Hsd17b12, Mei4, Ssbp2, Prpf4b, Pigl, Zfp282, Usp42, Afg2a, Rack1, Saysd1, Sgms1, Sacm1l, Gnai1, Crot,
Fez2, Ptdss1, Mterf3, Smim10l1, Pja2, Fam3a, Ttc41, Pole2, Hsp90b1, Mcm6, Atxn3, Tbck, Aimp1, Togaram1, Smc2, Nectin3, Adgra3, Ppp4r3b, Gorab, Rap1b, Prdm9, Tmem47, Mtr, Bcap29, Sat1

Factor: Dmc1 (DNA meiotic recombinase 1)
